Organism: Drosophila melanogaster
Source: Alliance of Genome Resources disease annotations
Evidence codes: IEA electronic annotation

Associated genes (1):
- D2hgdh: implicated via orthology, IEA based on D2HGDH (Hsa)

Disease: D-2-hydroxyglutaric aciduria 1
A D-2-hydroxyglutaric aciduria that has material basis in homozygous or compound heterozygous mutation in D2HGDH on 2q37.3.
Identifier: DOID:0111351
Synonyms: D2HGA1; D2HGDH-RELATED CONDITION
Parent terms: is a D-2-hydroxyglutaric aciduria; is a autosomal recessive disease
